Organism: Gallus gallus
Source: Gene Ontology annotations
Aspect: molecular function
Evidence codes: IBA biological aspect of ancestor; IEA electronic annotation

Genes annotated directly: enables, IEA; IBA (4):
PIK3C2A PIK3C2B PIK3C2G PIK3CD

Genes annotated directly: enables, IEA (5):
- PIK3CG (phosphatidylinositol-4,5-bisphosphate 3-kinase catalytic subunit gamma)
- PIK3CA (phosphatidylinositol-4,5-bisphosphate 3-kinase catalytic subunit alpha)
- PIK3C3 (phosphatidylinositol 3-kinase catalytic subunit type 3)
- ATM (ATM serine/threonine kinase)
- PIK3CB (phosphatidylinositol-4,5-bisphosphate 3-kinase catalytic subunit beta)

GO term: 1-phosphatidylinositol-3-kinase activity
Catalysis of the reaction: a 1-phosphatidyl-1D-myo-inositol + ATP = a 1-phosphatidyl-1D-myo-inositol 3-phosphate + ADP + H+.
Identifier: GO:0016303
Synonyms: 1-phosphatidylinositol 3-kinase activity; PI3-kinase activity; PI3K; PtdIns-3-kinase activity
Parent terms: is a phosphatidylinositol kinase activity
